# CBX3 (chromobox 3)

Organism: Homo sapiens
Source: RegNetwork

Targets (16):
- ATXN7L2 (ataxin 7 like 2)
- CBX1 (chromobox 1)
- CBX3 (chromobox 3)
- CBX5 (chromobox 5)
- DSN1 (DSN1 component of MIS12 kinetochore complex)
- H1-4 (H1.4 linker histone, cluster member)
- H3-4 (H3.4 histone, cluster member)
- L3MBTL1 (L3MBTL histone methyl-lysine binding protein 1)
- LBR (lamin B receptor)
- MIS12 (MIS12 kinetochore complex component)
- MKI67 (marker of proliferation Ki-67)
- PIM1 (Pim-1 proto-oncogene, serine/threonine kinase)
- SP100 (SP100 nuclear body protein)
- TAF4 (TATA-box binding protein associated factor 4)
- TRIM24 (tripartite motif containing 24)
- TRIM28 (tripartite motif containing 28)
